Carcinoma Of Unknown Primary
Homo sapiens, Harmonizome dataset DisGeNET Gene-Disease Associations

Link: https://www.disgenet.org/browser/0/1/0/C0220647
Set type: disease
Association: gene-disease associations curated from genetic association studies
Measurement: genetic association by data aggregation from genome-wide association and other genetic association studies

Genes (7):
CDKN2A, ELK3, EPHB1, LATS2, MET, SLC6A2, SMUG1
